# BL2273 (TCF12)

Organism: Homo sapiens
Source: Harmonizome dataset NURSA Protein Complexes
Set type: protein complex
Association: protein-protein complex associations by identification of protein in complex recovered using IP-MS
Measurement: protein complex by immuno-precipitation followed by mass spectrometry

Genes (314):
ABCF2, ACTB, ACTC1, AHNAK, AIP, AKAP8L, ALYREF, ANLN, ANXA1, ANXA2, AP3S1, ARHGEF2, ATG3, ATP6V1H, BBX, BLM, BZW1, C19orf47, C4B, CAPG, CAPZB, CCAR2, CCT2, CCT3, CCT5,
CCT7, CDC5L, CDKN2AIP, CEP170, CHD4, CHD7, CHD8, CKAP5, CLASP1, CLASP2, CLINT1, CNOT1, CNOT11, CNOT12, CNOT2, COPA, CTNND1, DBT, DCD, DDB1, DDIT4, DDX17, DDX19A, DDX21, DDX39A,
DDX42, DDX46, DDX5, DDX52, DHX15, DHX9, DIAPH1, DIAPH3, DIDO1, DLAT, DLST, DNAJA1, DNM2, DSP, EBNA1BP2, EEF1A1, EEF1A2, EEF2, EFTUD2, EIF3F, EIF3K, EIF4A1, EIF4A2, EIF4A3, EIF4G1,
ELAVL1, ELOA, EPRS1, EXOSC10, EXOSC6, FEN1, FIP1L1, FLYWCH2, FNBP4, GAPDH, GAPVD1, GATAD2B, GCN1, GPI, GTF2I, GTF3C1, GTF3C2, GTF3C4, GTF3C5, GTSE1, H1-1, H1-10, HCFC1, HDAC1, HDLBP,
HEATR5A, HLTF, HNRNPA1, HNRNPA2B1, HNRNPAB, HNRNPD, HNRNPF, HNRNPH2, HNRNPH3, HNRNPK, HNRNPM, HNRNPR, HNRNPU, HRNR, HSP90AA1, HSP90AB1, HSP90B1, HSPA1B, HSPA4, HSPA5, HSPA6, HSPA8, HSPB1, HSPD1, ILF2,
ILF3, INTS12, INTS4, IRF2BP2, KHDRBS1, KHSRP, KIF11, KIF23, KIF2C, KIFC1, KIFC3, KPNB1, LDHB, LMNA, MAD1L1, MAGED2, MAP2K1, MAP2K2, MAP2K7, MAP4, MARK2, MATR3, MED17, MKI67, MLH1,
MOB1A, MRGBP, MSH2, MSH6, MTA2, MTCL1, MYBBP1A, NAT10, NCOR1, NCOR2, NDRG1, NFRKB, NIBAN2, NIFK, NOLC1, NOP2, NPM1, NTPCR, NUCLEOLIN, NUMA1, NUP153, NUP214, OGDH, PABPC1, PARP1,
PAWR, PCBP1, PCBP2, PDHA1, PDHB, PDIA6, PDS5A, PDXDC1, PFKFB3, PGAM1, PGK1, PHACTR4, PICALM, PKP3, PLIN3, PLOD1, PLOD3, PNO1, POLDIP3, POLR1C, POLR1G, PPP1R10, PRDX6, PRKDC, PRPF40A,
PRPF6, PRPF8, PRRC2C, PTBP1, PTBP2, PUF60, PUM1, PUS7, QSER1, RACGAP1, RANBP2, RANGAP1, RBBP5, RBM10, RBM14, RBM15, RBM25, RBM28, RBM39, RBMXL1, RCN1, RFC1, RFC2, RFC3, RFC4,
RFC5, RFWD3, RIF1, RPA2, RPL13, RPL13A, RPL15, RPL18, RPL21, RPL29, RPL3, RPL4, RPL6, RPL7, RPL8, RPLP0, RPRD1B, RPRD2, RPS3A, RPS4Y1, RPS7, RPS8, RRM2, RUVBL1, RUVBL2,
SCAF11, SCAF4, SEC16A, SEPTIN2, SEPTIN9, SF3A1, SF3B1, SFPQ, SMARCA4, SMARCB1, SMARCC2, SMARCE1, SMC1A, SMC4, SNRNP200, SORBS2, SPAG5, SPTAN1, SUGP2, SYMPK, TAF1, TAF10, TAF4, TAF5, TAF6,
TAF9, TAGLN2, TAGLN3, TARDBP, TCF12, TCOF1, TIA1, TKT, TLE5, TMPO, TOP1, TOP2A, TOP2B, TPI1, TPR, TPX2, TRAFD1, TRIM21, TRIM28, TRIP13, TRRAP, TUBA1B, TUBA3E, TUBB, TUBB4B,
TUBB6, U2AF1, U2SURP, UBA1, VIM, WDR82, WEE1, WNK2, WRNIP1, WTAP, XPO1, YWHAE, ZC3H14, ZNF687
